Organism: Homo sapiens
Source: Harmonizome dataset GO Biological Process Annotations 2023
Set type: biological process
Association: gene-biological process associations from curated gene annotations
Measurement: association by literature curation

Genes (12):
EPS8, AIF1, BAIAP2, BAIAP2L2, FLNA, GAS2L1, GAS2, BAIAP2L1, GAS2L2, LCP1, GAS2L3, DPYSL3

Set: actin crosslink formation
The process in which two or more actin filaments are connected together by proteins that act as crosslinks between the filaments. The crosslinked filaments may be on the same or differing axes. (Gene Ontology, GO_0051764)
Link: http://amigo.geneontology.org/amigo/term/GO_0051764
